establishment of protein localization to juxtaparanode region of axon
Homo sapiens, Gene Ontology annotations

The directed movement of a protein to the juxtaparanode region of an axon.

Identifier: GO:0071206
Synonyms: establishment of protein localisation to juxtaparanode region of axon
Parent terms: is a establishment of protein localization
Aspect: biological process
Evidence codes: IEA electronic annotation

Genes annotated directly (1):
- CNTN2 (contactin 2): involved in, IEA
